# Human T-cell lymphotropic virus type 2b gag

Organism: Homo sapiens
Source: Enrichr library Virus-Host PPI P-HIPSTer 2020
Set type: human proteins that interact, or are predicted to interact, with a virus or viral protein
Resource: http://phipster.org/

Genes (23):
- APP (amyloid beta precursor protein)
- ATM (ATM serine/threonine kinase)
- BAG3 (BAG cochaperone 3)
- BRCA1 (BRCA1 DNA repair associated)
- CUL3 (cullin 3)
- ESR1 (estrogen receptor 1)
- GRB2 (growth factor receptor bound protein 2)
- NPM1 (nucleophosmin 1)
- PLS3 (plastin 3)
- SFN (stratifin)
- SRC (SRC proto-oncogene, non-receptor tyrosine kinase)
- STAT1 (signal transducer and activator of transcription 1)
- STAT3 (signal transducer and activator of transcription 3)
- TERF1 (telomeric repeat binding factor 1)
- TERF2 (telomeric repeat binding factor 2)
- UBC (ubiquitin C)
- UBD (ubiquitin like modifier D)
- YWHAB (tyrosine 3-monooxygenase/tryptophan 5-monooxygenase activation protein beta)
- YWHAE (tyrosine 3-monooxygenase/tryptophan 5-monooxygenase activation protein epsilon)
- YWHAG (tyrosine 3-monooxygenase/tryptophan 5-monooxygenase activation protein gamma)
- YWHAH (tyrosine 3-monooxygenase/tryptophan 5-monooxygenase activation protein eta)
- YWHAQ (tyrosine 3-monooxygenase/tryptophan 5-monooxygenase activation protein theta)
- YWHAZ (tyrosine 3-monooxygenase/tryptophan 5-monooxygenase activation protein zeta)
